GO term: glycine hydroxymethyltransferase activity
Species: Homo sapiens
Database: Gene Ontology annotations
Description: Catalysis of the reaction: (6R)-5,10-methylene-5,6,7,8-tetrahydrofolate + glycine + H2O = (6S)-5,6,7,8-tetrahydrofolate + L-serine.
Identifier: GO:0004372
Parent terms: is a hydroxymethyl-, formyl- and related transferase activity
Aspect: molecular function
Evidence codes: IBA biological aspect of ancestor; IDA direct assay; IEA electronic annotation; IMP mutant phenotype

Genes annotated directly (2):
- SHMT2 (serine hydroxymethyltransferase 2): enables, IDA PMID:17482557; IDA PMID:24075985; IDA PMID:25619277; IDA PMID:29180469; 6 more
- SHMT1 (serine hydroxymethyltransferase 1): enables, IDA PMID:10995219; IDA PMID:17482557; IDA PMID:24698160; IDA PMID:30035852; 4 more
